# AZD-0328

Organism: Homo sapiens
Source: Probes & Drugs

Targets (4):
- HTR3A (5-hydroxytryptamine receptor 3A): biochemical pActivity 7.92
- CHRNA7 (cholinergic receptor nicotinic alpha 7 subunit): agonist, modulator; biochemical pActivity 8.52; cellular pActivity 8.52; drug target
- CHRNB2 (cholinergic receptor nicotinic beta 2 subunit): biochemical pActivity 6.85
- CHRNA4 (cholinergic receptor nicotinic alpha 4 subunit): biochemical pActivity 6.85
